Gene set: ednrb
Organism: Homo sapiens
Source: Harmonizome dataset GeneRIF Biological Term Annotations
Set type: biological term
Association: gene-biological term associations from literature-supported statements describing functions of genes
Measurement: association by literature curation
endothelin receptor type B. The protein encoded by this gene is a G protein-coupled receptor which activates a phosphatidylinositol-calcium second messenger system. Its ligand, endothelin, consists of a family of three potent vasoactive peptides: ET1, ET2, and ET3. Studies suggest that the multigenic disorder, Hirschsprung disease type 2, is due to mutations in the endothelin receptor type B gene. Alternatively spliced transcript variants encoding different isoforms have been found for this gene. [provided by RefSeq, Jan 2011] (NCBI Entrez Gene Database, 1910)

Genes (12):
- CDKN2A (cyclin dependent kinase inhibitor 2A)
- CHAF1B (chromatin assembly factor 1 subunit B)
- DCC (DCC netrin 1 receptor)
- ECE1 (endothelin converting enzyme 1)
- EDN1 (endothelin 1)
- EDN3 (endothelin 3)
- EDNRA (endothelin receptor type A)
- EDNRB (endothelin receptor type B)
- HJURP (Holliday junction recognition protein)
- KIF1A (kinesin family member 1A)
- PDLIM4 (PDZ and LIM domain 4)
- RET (ret proto-oncogene)
